microRNA set: GO0000060 protein import into nucleus translocation
Species: Mus musculus
Database: miEAA, miRWalk GO mature

microRNAs (16):
mmu-miR-709, mmu-miR-149-5p, mmu-miR-541-5p, mmu-miR-101a-3p, mmu-miR-155-5p, mmu-miR-9-5p, mmu-miR-125b-5p, mmu-miR-351-5p, mmu-miR-494-3p, mmu-miR-146a-5p, mmu-miR-26a-5p, mmu-mir-483, mmu-miR-142a-3p, mmu-let-7b-5p, mmu-miR-7b-5p, mmu-miR-298-5p
